Disease: hair follicle neoplasm
Species: Danio rerio
Database: Alliance of Genome Resources disease annotations
Description: An uncontrolled autonomous cell-proliferation originating in a hair follicle. (HPO)
Identifier: DOID:5375
Synonyms: hair matrix neoplasm; hair matrix tumour
Parent terms: is a skin benign neoplasm
Child terms with annotated genes: pilomatrixoma (2)
Evidence codes: IEA electronic annotation

Associated genes (2):
- hrasa (HRas proto-oncogene, GTPase a): implicated via orthology, IEA based on HRAS (Hsa)
- hrasb (HRas proto-oncogene, GTPase b): implicated via orthology, IEA based on HRAS (Hsa)

Further genes annotated to more specific terms (2):
ctnnb1, ctnnb2
